# Bursitis disorders

Organism: Homo sapiens
Source: Enrichr library PheWeb 2019
Set type: genes mapped to variants associated with a trait
Resource: http://pheweb.sph.umich.edu/

Genes (15):
- ACTR3C (actin related protein 3C)
- BCR (BCR activator of RhoGEF and GTPase)
- CASK (calcium/calmodulin dependent serine protein kinase)
- DSEL (dermatan sulfate epimerase like)
- FBLN7 (fibulin 7)
- FGGY (FGGY carbohydrate kinase domain containing)
- FYB2 (FYN binding protein 2)
- LINGO2 (leucine rich repeat and Ig domain containing 2)
- MGMT (O-6-methylguanine-DNA methyltransferase)
- SLC24A2 (solute carrier family 24 member 2)
- SLC25A26 (solute carrier family 25 member 26)
- SLC2A2 (solute carrier family 2 member 2)
- TANGO6 (transport and golgi organization 6 homolog)
- TRIB1 (tribbles pseudokinase 1)
- ZMIZ1 (zinc finger MIZ-type containing 1)
